Organism: Homo sapiens
Source: Human Phenotype Ontology gene annotations

Genes with this phenotype in their diseases (1):
- F7 (coagulation factor VII): Congenital factor VII deficiency (ORPHA:327, occasional)

Further genes annotated to more specific terms (71):
ADGRG6, ARPC5, C1QC, CACNA1C, CAPRIN1, CCDC22, CLPB, DDX6, DPF2, DPYSL5, F13A1, F13B, FANCB, FANCF, FAT4, FCGR3B, FOXF1, G6PC3, GATA6, GNB2, HNRNPK, HOXD13, HPS6, HSPG2, IL6ST,
ITGB2, LMNA, MAX, MCTP2, MED16, MKS1, MTHFS, MUSK, MYD88, MYH7, NEXN, NRAS, OTULIN, PACS1, PAK2, PGAP2, PGAP3, PHGDH, PIGL, PIGO, PIGV, PIGW, PIGY, POR, QRICH1,
RAC2, RBCK1, RNF31, SCARF2, SERPINE1, SLC30A9, SMARCD2, SPECC1L, STAG1, TAPT1, THSD1, TLK2, TRAF7, TWIST2, UGGT1, VPS35L, WASHC5, WNT3, WT1, ZMPSTE24, ZNF699

Phenotype: Abnormality of the umbilical cord
An abnormality of the umbilical cord, which is the cord connecting the developing embryo or fetus to the placenta.
Identifier: HP:0010881
Synonyms: Umbilical cord issue
Parent terms: is a Abnormalities of placenta or umbilical cord
Child terms with annotated genes: Short umbilical cord (6); Abnormal umbilical cord blood vessel morphology (48); Abnormal umbilical blood flow measurement (1); Umbilical cord hematoma (3); Delayed umbilical cord separation (5); Neonatal omphalitis (11)
